Disease: Job Syndrome
Species: Homo sapiens
Database: DisGeNET, all sources
UMLS: C3887645
Class: Disease or Syndrome

Score 0.3 or more (4):
STAT3, DOCK8, IFNG, ZNF341

Score below 0.1, mostly text-mined (31):
TYK2, IL6, IL17A, PGM3, IL10, TLR2, IL37, APCS, XIAP, CSF2, FLG, ICAM1, IGHG3, IL4, CXCR2, IL12B, IL12RB1, JAK3, SH2D1A, MPO, KLK7, CCL2, SOAT1, SPP1, STAT1,
STAT2, STK4, TNF, TWIST1, IL23A, LINC-ROR
